Organism: Homo sapiens
Source: Human Phenotype Ontology gene annotations

Genes with this phenotype in their diseases (41):
- SLX4 (SLX4 structure-specific endonuclease subunit): Fanconi anemia (ORPHA:84, occasional)
- FANCI (FA complementation group I): Fanconi anemia (ORPHA:84, occasional)
- TBXAS1 (thromboxane A synthase 1): Ghosal hematodiaphyseal dysplasia (ORPHA:1802, very frequent)
- GNAS (GNAS complex locus): McCune-Albright syndrome (ORPHA:562, frequent)
- FANCF (FA complementation group F): Fanconi anemia (ORPHA:84, occasional)
- GLA (galactosidase alpha): Fabry disease (ORPHA:324, occasional)
- FAAP100 (FA core complex associated protein 100): Fanconi anemia (ORPHA:84, occasional)
- FANCB (FA complementation group B): Fanconi anemia (ORPHA:84, occasional)
- RAD51 (RAD51 recombinase): Fanconi anemia (ORPHA:84, occasional)
- FANCA (FA complementation group A): Fanconi anemia (ORPHA:84, occasional)
- EXT2 (exostosin glycosyltransferase 2): Multiple osteochondromas (ORPHA:321, frequent)
- BRCA2 (BRCA2 DNA repair associated): Fanconi anemia (ORPHA:84, occasional)
- FANCE (FA complementation group E): Fanconi anemia (ORPHA:84, occasional)
- PRKAR1A (protein kinase cAMP-dependent type I regulatory subunit alpha): Acrodysostosis (ORPHA:950, frequent)
- RAD51C (RAD51 paralog C): Fanconi anemia (ORPHA:84, occasional)
- FLNB (filamin B): Boomerang dysplasia (ORPHA:1263, frequent)
- FANCM (FA complementation group M): Fanconi anemia (ORPHA:84, occasional)
- ERCC4 (ERCC excision repair 4, endonuclease catalytic subunit): Fanconi anemia (ORPHA:84, occasional)
- LTBP3 (latent transforming growth factor beta binding protein 3): Acromicric dysplasia (ORPHA:969, occasional)
- BRCA1 (BRCA1 DNA repair associated): Fanconi anemia (ORPHA:84, occasional)
- XRCC2 (X-ray repair cross complementing 2): Fanconi anemia (ORPHA:84, occasional)
- BRIP1 (BRCA1 interacting DNA helicase 1): Fanconi anemia (ORPHA:84, occasional)
- PDE4D (phosphodiesterase 4D): Acrodysostosis (ORPHA:950, frequent)
- FANCG (FA complementation group G): Fanconi anemia (ORPHA:84, occasional)
- TGFB1 (transforming growth factor beta 1): Camurati-Engelmann disease (ORPHA:1328, very frequent)
- GPC6 (glypican 6): Autosomal recessive omodysplasia (ORPHA:93329, frequent)
- FGFR3 (fibroblast growth factor receptor 3): Hypochondroplasia (ORPHA:429, frequent)
- EXT1 (exostosin glycosyltransferase 1): Multiple osteochondromas (ORPHA:321, frequent)
- CYP27A1 (cytochrome P450 family 27 subfamily A member 1): Cerebrotendinous xanthomatosis (ORPHA:909, occasional)
- BHLHA9 (basic helix-loop-helix family member a9): Tibial aplasia-ectrodactyly syndrome (ORPHA:3329, occasional)
- MAD2L2 (mitotic arrest deficient 2 like 2): Fanconi anemia (ORPHA:84, occasional)
- PALB2 (partner and localizer of BRCA2): Fanconi anemia (ORPHA:84, occasional)
- FBN1 (fibrillin 1): Acromicric dysplasia (ORPHA:969, occasional)
- RFWD3 (ring finger and WD repeat domain 3): Fanconi anemia (ORPHA:84, occasional)
- SHOX (SHOX homeobox): Léri-Weill dyschondrosteosis (ORPHA:240, very frequent)
- FANCD2 (FA complementation group D2): Fanconi anemia (ORPHA:84, occasional)
- LEMD3 (LEM domain containing 3): Isolated osteopoikilosis (ORPHA:166119, occasional)
- FANCL (FA complementation group L): Fanconi anemia (ORPHA:84, occasional)
- FANCC (FA complementation group C): Fanconi anemia (ORPHA:84, occasional)
- LMX1B (LIM homeobox transcription factor 1 beta): Nail-patella syndrome (ORPHA:2614, occasional)
- UBE2T (ubiquitin conjugating enzyme E2 T): Fanconi anemia (ORPHA:84, occasional)

Further genes annotated to more specific terms (278):
ABCC9, ACAN, ACTB, ACVR1, ADAMTSL2, AFF3, AGPS, AIFM1, ALG12, AMMECR1, ANKH, ARCN1, ARID1B, ARID2, ARSL, ATP6V0A2, ATP7A, ATRX, B3GALT6, B4GALT7, BCR, BGN, BICD2, BMP1, BMPR1B,
BNIP1, BRF1, CAMK2A, CANT1, CBFB, CCDC47, CCN2, CCN6, CDC6, CFAP410, CHD4, CHD7, CHEK2, CHST3, CLCN5, CLCN7, COG1, COG4, COG8, COL10A1, COL11A1, COL11A2, COL1A1, COL1A2, COL27A1,
COL2A1, COL9A1, COL9A2, COL9A3, COMP, CPLANE1, CREBBP, CRKL, CRTAP, CSF1R, CSGALNACT1, CSPP1, CTC1, CYP27B1, CYP2R1, DDRGK1, DLK1, DMP1, DNAJC21, DUOX2, DUOXA2, DVL1, DVL3, DYM, DYNC2H1,
DYNC2I1, EED, EFL1, EIF2AK3, ENPP1, EP300, ERCC6, EXOC6B, EXTL3, EZH2, FAM177A1, FBXO22, FEM1B, FGFR2, FIBP, FKBP10, FLNA, FN1, FUCA1, FZD2, GABBR1, GALNS, GBA1, GDF5, GINS3,
GJA1, GJB2, GJB6, GLB1, GLI3, GNPNAT1, GNPTAB, GNPTG, GORAB, GTF2E2, HESX1, HNRNPH1, HNRNPK, HNRNPR, HS2ST1, HSPA9, HSPG2, IDUA, IFIH1, IFNGR1, IFT140, IFT54, IHH, IYD, JPH1,
KCNJ8, KDELR2, KIAA0586, KIF22, KIFBP, LAMA5, LBR, LEMD2, LHX3, LHX4, LIFR, LMNA, LOXL3, LRP5, MADD, MAN2B1, MAPK1, MATN3, MBTPS1, MEG3, MEGF8, MGAT2, MIR140, MMP13, MMP9,
MTHFS, MTX2, NANS, NDC1, NEK8, NEK9, NFIX, NGLY1, NKX3-2, NRCAM, ORC1, ORC6, OTUD5, P3H1, PAM16, PCNT, PCYT1A, PEX5, PHEX, PHLDB1, PI4KA, PIK3C2A, PLEKHM1, PLOD2, PLOD3,
POC1A, POLR1A, POLR3A, POP1, POR, POU1F1, PRG4, PRKG2, PROP1, PSAP, PTBP1, PTH1R, PUF60, RAB23, RAB33B, RAB34, RAB3GAP2, RAD21, RASA1, RB1, RBM8A, RBSN, RET, RFC4, RINT1,
RMP64, RMRP, RNU4ATAC, RPL13, RPS6KA3, RSPRY1, RTL1, RUNX2, SALL4, SBDS, SCARB2, SCARF2, SEMA3E, SERPINF1, SERPINH1, SETBP1, SFRP4, SGMS2, SIL1, SKIC3, SLC10A7, SLC12A2, SLC13A1, SLC26A2, SLC2A10,
SLC31A1, SLC34A3, SLC35A2, SLC35B2, SLC39A13, SLC4A10, SLC5A5, SMARCAL1, SOX9, SRCAP, SRP54, STXBP1, SUCLG1, TAPT1, TBX15, TBX4, TCIRG1, TENT5A, TG, TGDS, TGFB3, TINF2, TMEM38B, TMEM53, TMEM67,
TNFRSF11A, TNFRSF11B, TOMM7, TONSL, TP53, TPO, TRAPPC2, TREX1, TRIP11, TRPS1, TRPV4, TRPV6, TSHB, TSHR, TTI1, UBAP2L, UBE3C, UFC1, UFSP2, UNC45A, VDR, WDR83OS, WNK3, WNT5A, WNT7A,
XYLT1, XYLT2, ZMPSTE24

Phenotype: Abnormal femur morphology
Any anomaly of the structure of the femur.
Identifier: HP:0002823
Synonyms: Abnormality of femur morphology; Abnormality of the femora; Abnormality of the thighbone
Parent terms: is a Abnormal lower limb bone morphology
Child terms with annotated genes: Femoral bowing (51); Abnormal femoral neck/head morphology (211); Erlenmeyer flask deformity of the femurs (11); Aplasia/hypoplasia of the femur (80); Dumbbell-shaped femur (4); Club-shaped distal femur (3); Club-shaped proximal femur (2); Distal tapering femur (1); Trapezoidal distal femoral condyles (1); Disproportionate prominence of the femoral medial condyle (1); Abnormal femoral metaphysis morphology (24); Abnormal femoral epiphysis morphology (85); Bifid femur (4); Abnormal femoral torsion (10); Femoral spur (1); Femur fracture (6); Femoral osteopoikilosis (1)
